Organism: Homo sapiens
Source: LncTarD

Positively regulated targets (20):
- AGER (advanced glycosylation end-product specific receptor): Hepatocellular carcinoma, cell proliferation(+); PMID 28403886
- AKT1 (AKT serine/threonine kinase 1): Hepatocellular carcinoma, phosphorylation, radioresistance(+);apoptosis process(-);cell proliferation(+); PMID 31564201
- AKT3 (AKT serine/threonine kinase 3): Atherosclerosis, ceRNA(miR-654-3p), apoptosis process(+); PMID 34103010
- ALDH1A1 (aldehyde dehydrogenase 1 family member A1): Glioblastoma, prognosis(-);chemosensitivity(-); PMID 30867410
- BDH2 (3-hydroxybutyrate dehydrogenase 2): Esophagus squamous cell carcinoma, chemoresistance(+);cell proliferation(+);apoptosis process(-); Pancreatic cancer, ceRNA(miR-141), cell invasion(+);cell migration(+); PMID 26799587, 30643007
- CASP3 (caspase 3): Cholangiocarcinoma, apoptosis process(-);cell migration(+);cell invasion(+); PMID 29966969
- CASP9 (caspase 9): Cholangiocarcinoma, apoptosis process(-);cell migration(+);cell invasion(+); PMID 29966969
- EZH2 (enhancer of zeste 2 polycomb repressive complex 2 subunit): Non-small cell lung cancer, epigenetic regulation;ceRNA(miR-449a), cancer progression(+); PMID 29803931
- GOLM1 (golgi membrane protein 1): Pancreatic cancer, ceRNA(miR-128-3p), cell proliferation(+);cell migration(+);apoptosis process(+);cancer progression(+);cell metastasis(+); PMID 34007135
- HMGB1 (high mobility group box 1): Hepatocellular carcinoma, ceRNA(miR-200a), cell proliferation(+); PMID 28403886
- MMP14 (matrix metallopeptidase 14): Pancreatic cancer, ceRNA(miR-200a), prognosis;cell proliferation(+);cell invasion(+); PMID 33683827
- PPP1R13L (protein phosphatase 1 regulatory subunit 13 like): Malignant glioma, ceRNA(miR-124), cell growth(+);cell metastasis(+); PMID 29412778
- SDAD1 (SDA1 domain containing 1): Gastric cancer, ceRNA(miR-194-5p), cancer progression(+); PMID 30279010
- SMAD2 (SMAD family member 2): Cervical cancer, ceRNA(miR-329-3p), cell proliferation(+); PMID 31663517
- TFAM (transcription factor A, mitochondrial): Breast cancer, ceRNA(miR-200a), cell proliferation(+); PMID 28639399
- TGFA (transforming growth factor alpha): Colorectal cancer, ceRNA(miR-194), cell proliferation(+);cell migration(+);cell invasion(+); PMID 30010111
- TGFB1 (transforming growth factor beta 1): Colorectal cancer, cell migration(+);cell invasion(+); PMID 31908524
- TWIST1 (twist family bHLH transcription factor 1): Breast cancer, cell invasion(+);cell migration(+); Triple-negative breast cancer, ceRNA(miR-490-3p), angiogenesis(+);tumorigenesis(+); PMID 28857253, 30193732
- YY1 (YY1 transcription factor): Glioblastoma, interact with protein, chemoresistance(+); PMID 34115613
- ZEB1 (zinc finger E-box binding homeobox 1): Breast cancer, ceRNA(miR-200a), cell invasion(+);cell migration(+); PMID 28857253

Negatively regulated targets (5):
- CDH1 (cadherin 1): Breast cancer, cell invasion(+);cell migration(+); PMID 28857253
- miR-103: Hepatocellular carcinoma, interact with protein, cell proliferation(+);apoptosis process(+); PMID 31210297
- miR-141-3p: Non-small cell lung cancer, sponge, cell proliferation(+); PMID 31749884
- miR-329-3p: Cervical cancer, sponge, cell proliferation(+); PMID 31663517
- MIR142 (microRNA 142): Osteosarcoma, sponge, cell proliferation(+);cell invasion(+); PMID 29864904

Targets reported both ways (1):
- PTEN (phosphatase and tensin homolog): Colorectal cancer, ceRNA(miR-103), PI3K/AKT signaling pathway(-);cancer progression(-); Colorectal cancer, ceRNA(miR-103), cell proliferation(+);cell growth(-);apoptosis process(-); Hepatocellular carcinoma, radioresistance(+);apoptosis process(-);cell proliferation(+); PMID 32185664, 30472379, 31564201

Targets, other relation (1):
- CDKN1A (cyclin dependent kinase inhibitor 1A): Epithelial ovarian cancer, interact with protein, tumorigenesis(+);cell proliferation(+);cell invasion(+);apoptosis process(-); PMID 31105851

Regulator (lncRNA or gene): TP73-AS1 (Gfo/Idh/MocA-like oxidoreductase domain containing 3, pseudogene)
